CYP2S1 (Homo sapiens): relations recorded in curated interaction databases

CYP2S1 interacts with ADAMTSL4 (IntAct/BioGRID) [PMID 21516116, 25416956, 31515488]; ADIPOR2 (BioGRID) [PMID 35993436]; APLNR (BioGRID) [PMID 33961781]; AQP3 (BioGRID) [PMID 33961781]; ARVCF (IntAct/BioGRID) [PMID 28514442, 33961781]; ATP1B3 (BioGRID) [PMID 33961781]; B4GAT1 (BioGRID) [PMID 33961781]; C3orf52 (BioGRID) [PMID 33961781]; CADM4 (IntAct/BioGRID) [PMID 28514442, 33961781]; CD70 (BioGRID) [PMID 33961781]; CDCA3 (IntAct/BioGRID) [PMID 28514442, 33961781]; CDK2 (BioGRID) [PMID 21319273]; CLEC4E (BioGRID) [PMID 33961781]; CSNK1G3 (IntAct/BioGRID) [PMID 28514442, 33961781]; CXADR (IntAct/BioGRID) [PMID 28514442]; CXCR4 (BioGRID) [PMID 33961781]; CYP19A1 (BioGRID) [PMID 33961781]; EFNA5 (IntAct/BioGRID) [PMID 28514442, 33961781]; EPB41L2 (IntAct/BioGRID) [PMID 28514442, 33961781]; EPB41L3 (IntAct/BioGRID) [PMID 28514442, 33961781]; EPHA2 (IntAct/BioGRID) [PMID 28514442, 33961781]; F2RL1 (BioGRID) [PMID 33961781]; FEM1A (BioGRID) [PMID 33961781]; FFAR1 (BioGRID) [PMID 33961781]; FMN1 (IntAct/BioGRID) [PMID 28514442, 33961781].
CYP2S1 interacts with FPR2 (BioGRID) [PMID 33961781]; GAP43 (IntAct/BioGRID) [PMID 28514442, 33961781]; GCGR (BioGRID) [PMID 33961781]; GNA13 (IntAct/BioGRID) [PMID 28514442]; GNB4 (IntAct/BioGRID) [PMID 28514442]; GPBAR1 (BioGRID) [PMID 33961781]; GPR12 (BioGRID) [PMID 33961781]; GPR182 (BioGRID) [PMID 33961781]; GPR45 (BioGRID) [PMID 33961781]; GPRIN1 (IntAct/BioGRID) [PMID 28514442, 33961781]; GYPA (BioGRID) [PMID 33961781]; HLA-DQA1 (BioGRID) [PMID 33961781]; HOXB9 (IntAct/BioGRID) [PMID 28514442, 33961781]; HRAS (IntAct/BioGRID) [PMID 28514442, 33961781]; ICAM2 (BioGRID) [PMID 33961781]; IGHM (BioGRID) [PMID 33961781]; ITLN1 (BioGRID) [PMID 33961781]; KBTBD7 (IntAct/BioGRID) [PMID 28514442, 33961781]; KRTAP10-8 (IntAct/BioGRID) [PMID 32296183]; LAMP2 (IntAct/BioGRID) [PMID 28514442, 33961781]; LCTL (BioGRID) [PMID 33961781]; MFSD4A (BioGRID) [PMID 33961781]; MGARP (BioGRID) [PMID 33961781]; MPP2 (IntAct/BioGRID) [PMID 28514442]; MPZL1 (IntAct/BioGRID) [PMID 28514442, 33961781].
CYP2S1 interacts with NCAM1 (IntAct/BioGRID) [PMID 28514442, 33961781]; NT5E (IntAct/BioGRID) [PMID 26186194, 28514442, 33961781]; OPALIN (BioGRID) [PMID 33961781]; ORAI1 (BioGRID) [PMID 33961781]; P2RY8 (BioGRID) [PMID 33961781]; PAG1 (IntAct/BioGRID) [PMID 28514442, 33961781]; PALS2 (IntAct/BioGRID) [PMID 28514442, 33961781]; PCDHA12 (IntAct/BioGRID) [PMID 28514442]; PCDHB3 (BioGRID) [PMID 33961781]; PCDHGC4 (BioGRID) [PMID 33961781]; PIGH (BioGRID) [PMID 33961781]; PRKCA (IntAct/BioGRID) [PMID 28514442, 33961781]; PRKN (BioGRID) [PMID 35256949]; PTH1R (BioGRID) [PMID 33961781]; PTPRN (BioGRID) [PMID 33961781]; RAMP3 (BioGRID) [PMID 33961781]; RAP2A (IntAct/BioGRID) [PMID 28514442]; RGS19 (IntAct/BioGRID) [PMID 28514442]; SCAP (BioGRID) [PMID 33961781]; SLC2A1 (BioGRID) [PMID 33961781]; SLC2A4 (BioGRID) [PMID 33961781]; SMPDL3B (IntAct/BioGRID) [PMID 28514442]; SRC (IntAct/BioGRID) [PMID 28514442, 33961781]; STARD3NL (BioGRID) [PMID 33961781]; TNFSF8 (IntAct/BioGRID) [PMID 28514442, 33961781].
CYP2S1 interacts with TPRA1 (IntAct/BioGRID) [PMID 28514442, 33961781]; TSPAN10 (BioGRID) [PMID 33961781]; TXNRD2 (IntAct/BioGRID) [PMID 28514442, 33961781]; VIPR1 (BioGRID) [PMID 33961781]; VIPR2 (IntAct/BioGRID) [PMID 28514442, 33961781]; WDR5 (BioGRID) [PMID 33022573]; YES1 (IntAct/BioGRID) [PMID 28514442].